itga2
Homo sapiens, Harmonizome dataset GeneRIF Biological Term Annotations

integrin, alpha 2 (CD49B, alpha 2 subunit of VLA-2 receptor). This gene encodes the alpha subunit of a transmembrane receptor for collagens and related proteins. The encoded protein forms a heterodimer with a beta subunit and mediates the adhesion of platelets and other cell types to the extracellular matrix. Loss of the encoded protein is associated with bleeding disorder platelet-type 9. Antibodies against this protein are found in several immune disorders, including neonatal alloimmune thrombocytopenia. This gene is located adjacent to a related alpha subunit gene. Alternative splicing results in multiple transcript variants. [provided by RefSeq, Aug 2012] (NCBI Entrez Gene Database, 3673)

Set type: biological term
Association: gene-biological term associations from literature-supported statements describing functions of genes
Measurement: association by literature curation

Genes (20):
NBL1, ITGA6, ITGA1, PTGS2, CREBBP, PHLDA1, LPL, ITGA2, TGM4, P2RY1, CDKN2A, GP1BA, ITGB1, NOS3, ITGB3, IL5RA, ITGA2B, PTGS1, GATA3, PELO
